kinetochore
Schizosaccharomyces pombe, Gene Ontology annotations

A multisubunit complex that is located at the centromeric region of DNA and provides an attachment point for the spindle microtubules.

Identifier: GO:0000776
Synonyms: condensed chromosome kinetochore; condensed nuclear chromosome kinetochore
Parent terms: is a intracellular membraneless organelle; is a supramolecular complex; part of condensed chromosome, centromeric region
Child terms with annotated genes: inner kinetochore (18); outer kinetochore (24); monopolin complex (2)
Aspect: cellular component
Evidence codes: EXP inferred from experiment; IBA biological aspect of ancestor; IC inferred by curator; IDA direct assay; IEA electronic annotation; IPI physical interaction; ISS sequence or structural similarity; NAS non-traceable author statement; TAS traceable author statement

Genes annotated directly (66):
- klp6 (kinesin-8 family plus-end directed microtubule motor Klp6): is active in, IDA (existence overlaps mitotic metaphase) PMID:11870212; IDA (existence overlaps mitotic anaphase A) PMID:11870212; IPI with klp6 (existence overlaps mitotic metaphase) PMID:11967147 | located in, IEA
- plo1 (Polo kinase Plo1): is active in, IDA (existence overlaps meiotic prophase I) PMID:22438582; IDA (existence overlaps meiotic prophase I) PMID:23770679; IBA
- spc7 (outer kinetochore KNL network protein, KNL-1 family member, blinkin, Spc7): is active in, IDA PMID:15371542; IDA PMID:15502821; IDA PMID:16079914
- dam1 (DASH complex subunit Dam1): is active in, IDA (existence overlaps mitotic M phase) PMID:16079914; IDA (existence overlaps mitotic metaphase) PMID:18256284 | located in, IDA PMID:16079914
- sos7 (protein sos7): is active in, IDA PMID:22711988; IPI with spc7 PMID:22711988; IBA | located in, IEA
- mis18 (kinetochore protein Mis18): is active in, IDA (existence overlaps mitotic cell cycle phase) PMID:15369671
- fta2 (CENP-P family protein Fta2): is active in, IDA PMID:16079914
- nbl1 (borealin N terminal domain-containing protein): is active in, IDA (existence overlaps mitotic metaphase) PMID:19570910
- ask1 (DASH complex subunit Ask1): is active in, IDA (existence overlaps mitotic M phase) PMID:16079914 | located in, IDA PMID:16079914
- sgo1 (shugoshin Sgo1): is active in, IDA (existence overlaps meiotic metaphase I) PMID:28497540; IDA (existence overlaps meiotic prometaphase I) PMID:28497540
- par1 (serine/threonine protein phosphatase PP2A regulatory subunit B-56 Par1): located in, IEA
- clp1 (Cdc14 family protein phosphatase Clp1): is active in, IDA (existence overlaps mitotic prometaphase) PMID:15525536; IDA PMID:18951025
- peg1 (CLASP family microtubule-associated protein): is active in, IDA (existence overlaps mitotic metaphase) PMID:18061564
- mis13 (MIS12/MIND complex Mis13/Dsn1): is active in, IDA PMID:15502821; IDA PMID:16079914
- duo1 (DASH complex subunit Duo1): located in, IDA PMID:16079914
- ndc80 (protein Ndc80): is active in, IDA PMID:11266451; IDA PMID:15728720; IDA PMID:16079914
- fta6 (protein Fta6): is active in, IDA PMID:16079914
- slp1 (ubiquitin ligase Slp1): is active in, TAS PMID:15930132 | located in, NAS PMID:15930132
- mad3 (mitotic spindle checkpoint protein Mad3): is active in, NAS PMID:15930132 | located in, NAS PMID:15930132
- alp7 (kinetochore-associated protein Alp7): is active in, IDA (existence overlaps mitotic cell cycle phase) PMID:19606211; IDA (existence overlaps meiotic prophase I) PMID:23770679; IDA (existence overlaps mitotic M phase) PMID:25057016
- mis16 (histone H4 chaperone, CENP-A recruiting complex CENP-A chaperone Mis16): is active in, IDA (existence overlaps mitotic cell cycle phase) PMID:15369671
- mis14 (MIS12/MIND complex Mis14/Nsl1): is active in, IDA (existence overlaps mitotic cell cycle phase) PMID:15369671; IDA PMID:16079914 | located in, IEA
- bir1 (survivin Bir1): is active in, IDA (existence overlaps mitotic prophase) PMID:11554922; IDA (existence overlaps mitotic metaphase) PMID:11554922; IDA (existence overlaps mitotic metaphase) PMID:11861551; IDA (existence overlaps mitotic metaphase) PMID:16199877; 1 more
- csm1 (microtubule-site clamp monopolin complex subunit Csm1/Pcs1): is active in, IDA (existence overlaps mitotic G1 phase) PMID:19758558; IDA (existence overlaps mitotic metaphase) PMID:19758558; IDA (existence overlaps mitotic interphase) PMID:19758558; IDA (existence overlaps mitotic metaphase) PMID:20935472
- bub3 (mitotic spindle checkpoint WD repeat protein Bub3): is active in, IDA (existence overlaps mitotic metaphase) PMID:11909965; IDA (existence overlaps mitotic metaphase) PMID:15509783; IBA | located in, ISS
- fta4 (protein Fta4): is active in, IDA PMID:16079914
- mis15 (kinetochore protein Mis15): is active in, IDA (existence overlaps mitotic cell cycle phase) PMID:15369671
- spc24 (protein Spc24): is active in, IDA PMID:11266451; IDA PMID:15728720; IDA PMID:16079914
- cnd1 (condensin complex non-SMC subunit Cnd1): is active in, IDA (existence overlaps mitotic M phase) PMID:18362178
- klp5 (kinesin-8 family plus-end directed microtubule motor Klp5): is active in, IDA (existence overlaps mitotic metaphase) PMID:11870212; IDA (existence overlaps mitotic anaphase A) PMID:11870212; IPI with klp6 (existence overlaps mitotic metaphase) PMID:11967147
- nuf2 (protein Nuf2): is active in, IDA PMID:11266451; IDA PMID:11685532; IDA PMID:16079914 | located in, IEA
- cnp3 (centromere protein): is active in, IDA PMID:15791413; IBA | located in, IEA
- ark1 (aurora kinase): is active in, IDA (existence overlaps mitotic metaphase) PMID:11554922; IDA (existence overlaps mitotic prophase) PMID:11792803; IDA (existence overlaps mitotic metaphase) PMID:11792803; IDA PMID:11861551; 4 more | located in, IEA
- dad3 (DASH complex subunit Dad3): located in, IDA PMID:16079914
- mph1 (dual-specificity protein kinase Mph1): is active in, IDA (existence overlaps positive regulation of mitotic DNA damage checkpoint) PMID:22184248; IDA (existence overlaps mitotic prometaphase) PMID:22660415; IBA
- spc34 (DASH complex subunit Spc34): is active in, IDA (existence overlaps mitotic cell cycle phase) PMID:16079914 | located in, IDA PMID:16079914
- mis12 (MIS12/MIND complex Mis12): is active in, IDA PMID:16079914
- dad4 (DASH complex subunit Dad4): located in, IDA PMID:16079914
- klp2 (kinesin-14 family minus-end directed microtubule motor Klp2): is active in, IDA (existence overlaps mitotic M phase) PMID:11694582; IDA (existence overlaps mitotic metaphase) PMID:18256284
- mad1 (mitotic spindle checkpoint protein Mad1): is active in, IDA (existence overlaps mitotic prometaphase) PMID:26258632; IBA
- mal2 (kinetochore protein mal2): is active in, IDA (existence overlaps mitotic M phase) PMID:12242294; IDA (existence overlaps mitotic interphase) PMID:12242294 | located in, IEA
- moa1 (meikin): is active in, IC
- dad1 (DASH complex subunit Dad1): located in, IDA PMID:16079914
- mad2 (mitotic spindle checkpoint protein Mad2): is active in, IDA (existence overlaps mitotic spindle assembly checkpoint signaling) PMID:11432827; IDA (existence overlaps mitotic prophase) PMID:11950879; IDA (existence overlaps mitotic prophase) PMID:12426374; IDA (existence overlaps mitotic prophase) PMID:15930132; 1 more | located in, NAS PMID:15930132
- mis6 (centromere connector protein mis6): is active in, IDA PMID:9230309 | located in, IEA
- cut14 (condensin complex SMC subunit Smc2): is active in, IDA PMID:18362178
- cnl2 (centromere localized protein Cnl2): located in, IEA
- spc25 (Ndc80 complex subunit Spc25): is active in, IDA PMID:15728720; IDA PMID:16079914
- pic1 (INCENP-like protein Pic1): is active in, IDA (existence overlaps mitotic metaphase) PMID:16199877
- fta3 (CENP-H-like protein Fta3): is active in, IDA PMID:16079914 | located in, IEA
- bub1 (protein kinase Bub1): is active in, IDA (existence overlaps meiotic metaphase I) PMID:11331883; IDA (existence overlaps meiotic metaphase II) PMID:11331883; IDA (existence overlaps mitotic prophase) PMID:11882285; IDA (existence overlaps mitotic prophase) PMID:12426374; 6 more | located in, IEA
- fta7 (kinetochore protein fta7): is active in, IDA PMID:16079914
- cut7 (kinesin-5 family plus-end directed microtubule motor, bimC subfamily Cut7): is active in, IDA (existence overlaps mitotic metaphase) PMID:26258632
- alp14 (microtubule polymerase alp14): is active in, IDA (existence overlaps meiotic prophase I) PMID:23770679; IBA | located in, IEA
- mis17 (kinetochore protein Mis17): is active in, IDA (existence overlaps mitotic cell cycle phase) PMID:15369671
- cnp20 (centromere receptor protein cnp20): is active in, IDA PMID:19758558 | located in, IEA
- dad5 (DASH complex subunit Dad5): located in, IDA PMID:16079914
- pkl1 (kinesin-14 family minus-end directed microtubule motor Pkl1): is active in, IDA PMID:16855399
- cdc2 (cyclin-dependent protein kinase Cdk1/Cdc2): is active in, EXP PMID:11683390
- mis19 (protein Mis19): is active in, EXP (existence overlaps mitotic anaphase; existence overlaps mitotic interphase) PMID:25375240
- sgo2 (shugoshin Sgo2): is active in, IDA (existence overlaps meiotic metaphase I) PMID:14972679; IBA
- spc19 (DASH complex subunit Spc19): located in, IDA PMID:16079914
- nnf1 (MIS12/MIND complex subunit Nnf1): is active in, IDA PMID:16079914
- fta1 (kinetochore protein fta1): is active in, IDA PMID:16079914; IDA PMID:19758558
- dad2 (DASH complex subunit Dad2): is active in, IDA (existence overlaps mitotic M phase) PMID:16079914; IDA (existence overlaps mitotic M phase) PMID:17352737 | located in, IDA PMID:16079914
- dis1 (TOG/XMAP215 microtubule plus end tracking polymerase Dis1): is active in, IDA (existence overlaps mitotic metaphase) PMID:11369198; IDA (existence overlaps mitotic metaphase) PMID:16920624; IDA PMID:21256022; IDA (existence overlaps mitotic prometaphase) PMID:34080538; 2 more | located in, IEA

Genes annotated directly: is active in, IBA (5):
- hht1 (histone H3 h3.1)
- hht2 (histone H3 h3.2)
- cnp1 (centromere-specific histone H3 CENP-A)
- wip1 (CENP-W family protein Wip1)
- hht3 (histone H3 h3.3)

Shown not to apply (1):
- peg1 : is active in, IDA PMID:31615768

Complexes and other annotated entities (2):
- DASH complex: located in, IDA PMID:16079914
- Mitotic Checkpoint Complex: located in, NAS PMID:15930132

Further genes annotated to more specific terms (3):
- mde4 (microtubule-site clamp monopolin complex subunit Mde4)
- nsk1 (Clp1-interacting, microtubule plus-end binding Nsk1)
- sim4 (kinetochore protein sim4)
